microRNA set: prostaglandin binding (GO:1904593)
Species: Rattus norvegicus
Database: miEAA, GO Annotations indirect mature

microRNAs (1):
rno-miR-17-5p
